# NONHSAG032314

Organism: Homo sapiens
Source: miEAA, NPInter mature

microRNAs (4):
hsa-miR-6088 hsa-miR-143-3p hsa-miR-613 hsa-miR-4770
